# PMC6547541-13059 2019 1713 MOESM2 ESM.xlsx-Betw UP-Unnamed 34

Organism: Homo sapiens
Source: Enrichr library Rummagene signatures
Set type: gene sets mined from supplementary tables of open-access papers
Resource: https://rummagene.com/

Labelled up (37):
- PSMB5 (proteasome 20S subunit beta 5)
- TMSB4X (thymosin beta 4 X-linked)
- LARP1 (La ribonucleoprotein 1, translational regulator)
- SERINC1 (serine incorporator 1)
- SLC61A1 (solute carrier family 61 member 1)
- TSPYL2 (TSPY like 2)
- PPP1CA (protein phosphatase 1 catalytic subunit alpha)
- RORB (RAR related orphan receptor B)
- RPS6KA5 (ribosomal protein S6 kinase A5)
- TRIM6 (tripartite motif containing 6)
- TBL1X (transducin beta like 1 X-linked)
- RPL4 (ribosomal protein L4)
- ZFP36L2 (ZFP36 like 2 zinc finger CCCH-type)
- TBL1Y (transducin beta like 1 Y-linked)
- PPP4C (protein phosphatase 4 catalytic subunit)
- RIPPLY2 (ripply transcriptional repressor 2)
- PSMD4 (proteasome 26S subunit ubiquitin receptor, non-ATPase 4)
- ZNF385A (zinc finger protein 385A)
- SNAI2 (snail family transcriptional repressor 2)
- NCK2 (NCK adaptor protein 2)
- SGK3 (serum/glucocorticoid regulated kinase family member 3)
- PRDM1 (PR/SET domain 1)
- SERPINE2 (serpin family E member 2)
- TRAPPC5 (trafficking protein particle complex subunit 5)
- SSBP3 (single stranded DNA binding protein 3)
- NXPH3 (neurexophilin 3)
- RHOD (ras homolog family member D)
- POU2F3 (POU class 2 homeobox 3)
- USP2 (ubiquitin specific peptidase 2)
- RPS14 (ribosomal protein S14)
- SLIT3 (slit guidance ligand 3)
- C8orf44-SGK3 (C8orf44-SGK3 readthrough)
- PSME1 (proteasome activator subunit 1)
- HAS3 (hyaluronan synthase 3)
- VEGFB (vascular endothelial growth factor B)
- TNFSF13 (TNF superfamily member 13)
- HYAL2 (hyaluronidase 2)

Study: PMC6547541
